# protein de-2-hydroxyisobutyrylase activity

Organism: Canis lupus familiaris
Source: Gene Ontology annotations
Aspect: molecular function
Evidence codes: IEA electronic annotation

Catalysis of the reaction: H2O + N6-(2-hydroxyisobutanoyl)-L-lysyl-[protein] = 2-hydroxy-2-methylpropanoate + L-lysyl-[protein].

Genes annotated directly (2):
- HDAC3 (histone deacetylase 3): enables, IEA
- HDAC2 (histone deacetylase 2): enables, IEA

Identifier: GO:0160010
Parent terms: is a hydrolase activity, acting on carbon-nitrogen (but not peptide) bonds, in linear amides
